Organism: Pseudomonas aeruginosa PAO1
Source: Gene Ontology annotations
Aspect: molecular function
Evidence codes: IDA direct assay; IEA electronic annotation

Genes annotated directly (2):
- bfrA (bacterioferritin): enables, IDA PMID:21574546; IEA
- bfrB (bacterioferritin): enables, IDA PMID:20067302; IEA

GO term: iron ion sequestering activity
Binding to an iron ion to prevent it from interacting with other partners or to inhibit its localization to the area of the cell or complex where it is active.
Identifier: GO:0140315
Parent terms: is a metal ion sequestering activity
